Gene list: MP_ABNORMAL_CIRCADIAN_BEHAVIOR_PERSISTENCE
Species: Mus musculus
Database: MSigDB 2026.2.Mm, Mammalian Phenotype Ontology
Description: anomaly in the ability for an animal to retain a circadian behavior when time cues are removed
Exact source: MP:0020471

Members (11):
Zfhx3, Vip, Clock, Vipr2, Per2, Kdm1a, Bmal1, Prokr2, Id2, Cry2, Per1
